GO term: diphosphoinositol polyphosphate metabolic process
Species: Candida albicans SC5314
Database: Gene Ontology annotations
Description: The chemical reactions and pathways involving a diphosphoinositol polyphosphate, 1,2,3,4,5,6-cyclohexanehexol with one or more diphosphate groups and multiple monophosphate groups attached.
Identifier: GO:0071543
Synonyms: diphosphoinositol polyphosphate metabolism
Parent terms: is a inositol phosphate metabolic process
Aspect: biological process
Evidence codes: IBA biological aspect of ancestor

Genes annotated directly (1):
- CAALFM_C502220CA (polyphosphatase): involved in, IBA
